Organism: Homo sapiens
Source: CellMarker 2.0
Tissue: Thyroid
Condition: Thyroid Cancer

Marker genes (1):
- ACTA2 (actin alpha 2, smooth muscle): experiment (PMID 34321197)

Cell type: Fibroblast, Thyroid, Thyroid Cancer
Cell Ontology: CL:0000057
Papers: Characterizing dedifferentiation of thyroid cancer by integrated analysis. Science advances 2021 (PMID 34321197)
